Achromatopsia
Homo sapiens, PanelApp Australia gene panels (green: diagnostic grade; amber: borderline; red: low evidence)

This panel contains genes that cause achromatopsia, a condition characterised by a partial or total absence of colour vision, along with additional visual problems. This panel also contains genes that cause bradyopsia.

Parent terms: is a Ophthalmological disorders

Genes on the panel (8):
- CNGA3 (cyclic nucleotide gated channel subunit alpha 3): green, (biallelic; Achromatopsia 2 MIM#216900) PMID:9662398 PMID:11536077
- RGS9BP (regulator of G protein signaling 9 binding protein): green, (biallelic; Bradyopsia MIM#608415) PMID:14702087 PMID:19818506
- CNGB3 (cyclic nucleotide gated channel subunit beta 3): green, (biallelic; Achromatopsia 3 MIM#262300) PMID:17265047
- GNAT2 (G protein subunit alpha transducin 2): green, (biallelic; Achromatopsia 4 MIM#613856) PMID:32203983 PMID:17251445
- PDE6H (phosphodiesterase 6H): green, (biallelic; Achromatopsia 6 MIM#610024) PMID:22901948
- RGS9 (regulator of G protein signaling 9): green, (biallelic; Bradyopsia MIM#608415) PMID:14702087 PMID:10676965
- ATF6 (activating transcription factor 6): green, (biallelic; Achromatopsia 7 MIM#616517) PMID:26063662 PMID:26029869
- PDE6C (phosphodiesterase 6C): green, (biallelic; Achromatopsia-5; Cone dystrophy 4, MIM# 613093) PMID:19615668 PMID:30080950
